Organism: Homo sapiens
Source: ChEA3 tissue library, fibroblast
Content: genes co-expressed with the factor in samples of this tissue

Co-expressed genes (300):
CMTM2 AC078899.4 RP11-286H14.1 HMGB1P35 RP11-409K20.7 AC006994.1 RP11-170N16.1 RANP5 C1QL3 RP11-224P11.1 RP11-300I6.5 PPP1R2P5 SINHCAFP1 RP11-368P15.1 GPS2P2 CTD-2210A23.1 RP11-629P16.1 RP1-19N1.1 OR52R1 RP11-259F16.3 CPA2 LATS1 SOX4 PPARGC1A RP1-145M24.1
MATR3 GPR162 RP11-297B17.2 RPL7P46 RALGAPA1 SPATA12 CLASP2 LRRC37A15P ZMYND12 BIRC6 ZNF619P1 DYNC1I1 RLF NHLRC2 HEATR5B MIER3 APC KIF1B TAOK1 FRMPD2B RPL7P31 FDPSP2 PHF3 MED13 RP11-39E3.4
CEP350 RP3-344J20.1 BRWD1 SUPT20HL1 ATP5MC1P6 RP11-311P8.2 PACC1 OR5P2 OR5P4P RFESD TXLNB CPEB4 PCM1 CTC-436P18.5 RP11-49E18.1 RLIM SNRPCP9 RP11-104D21.2 WDR36 KMT2C FEM1B CSRNP3 RP11-69M1.1 GLS2 DICER1
ATF7IP GYPE TET2 DST ZFRP1 ZDBF2 SF3B1 NDUFA5P6 CEP85L MALRD1 ARX RPL7L1P2 ZBTB11 MYH15 DDX6 HERC1 PRDX3P4 KPLCE RPL30P13 RP11-807H22.5 TRIM33 RANBP2 CDRT15P1 ALMS1 ANKRD17
MGA RBM15 ZFP37 CTC-260E6.9 BMS1P22 RMND5A TMEM170B TULP4 JMJD1C KIF5C FAT3 LRBA PHC3 XPR1 GRM5 ATP8A1 KRTCAP3 DBT PANK3 ABI2 OR1F1 ZBTB37 NRSN1 OR5E1P KLHL11
ABCA12 ZNF644 POLHP1 ZBTB10 PCED1B KMT2A KCTD21 NCAM2 AC112497.1 KIDINS220 NXF3 GPATCH2L OR51N1P ATRX INHCAP RP11-155G15.3 HOMER1 MMP26 HAPSTR1 STARD9 PRKDC BRAF AC008592.3 SACS BDP1
U2SURP PRORP CYB5R4 UBN2 RP11-255M6.1 YTHDF3 ZNF124 PCLO LNPEP RPEP3 MRPS30 ZFYVE16 CCNL2P1 AC012078.2 GKN1 UBE2V1P6 METTL14 RP3-509I19.6 SP3 BCL2L1 UBR5 PPM1L TTBK1 DNAJC10 OPHN1
POU2AF3 ZDHHC17 SMCHD1 PMS2CL RP11-114M5.3 PALB2 MSANTD3-TMEFF1 ASH1L ENSAP1 PRXL2A RELCH PCDHB17P SPATA3 LSM11 ZNF609 MYT1L IGF1 MTND5P2 BLTP1 SP4 ERVFRD-1 ZNF274 AREL1 LRP1B JMY
SYNE1 RP11-1134I14.4 REV1 HELZ LRRC7 PARG PEG10 DYRK2 AHCTF1 RIF1 CTNNB1 WAPL SCAF8 SBF2 SYT1 RORA RRN3 KIF21A SNAP91 HNRNPC FOXO6 C21orf91 DOCK4 ATXN7L3B STMN4
ARK2N DCLK1 GPRIN3 AC074367.1 ERVW-1 STAB2 CHM RP11-341B24.3 SWT1 RP11-530N7.2 SMG1P3 FRYL SLC7A14 RPL35AP15 AP1G1 WDFY3 CASP12 SECISBP2 MYSM1 FCF1P3 DYRK1A KRT8P46 SEPTIN3 LMTK2 PCDHAC1
AP000662.9 NPPC ZSCAN23 PRR25 AC012066.1 MTCYBP32 CYCSP52 TAF2 GRK3 STRN3 THSD7A ZC3H6 CTD-2313J17.3 PGM2L1 CNOT7P2 PROC MREG DUSP8 PLCXD2 CNTN1 RP11-517P14.7 CLTC RIOX2 ATAD2B ZNF24
R3HDM2P1 NBEA PLAG1 NUP155 CAND1 ZNF81 NUDT3 CAMK4 RRM2B SNAP25 NSG2 MSANTD4 CHD8 RPL26P3 BCLAF1 ZNF264 ZNF92 EML4 ZNF292 RP11-74E24.2 CYFIP2 ZNF429 CEP192 HLF BTAF1

Transcription factor: ZNF782 (zinc finger protein 782)
